GO term: sulfate import across plasma membrane
Species: Schizosaccharomyces pombe
Database: Gene Ontology annotations
Description: The directed movement of sulfate from outside of a cell, across the plasma membrane and into the cytosol.
Identifier: GO:1902434
Synonyms: sulfate import into cell; sulphate import into cell
Parent terms: is a inorganic anion import across plasma membrane; is a sulfate transmembrane transport
Aspect: biological process
Evidence codes: EXP inferred from experiment; IEA electronic annotation; NAS non-traceable author statement

Genes annotated directly (3):
- sul1 (sulfate transporter): involved in, EXP PMID:34279603; IEA
- sul2 (sulfate transporter): involved in, EXP PMID:34279603; IEA
- SPOM_SPCC320.05 (sulphate transporter): involved in, NAS
